Organism: Homo sapiens
Source: Harmonizome dataset HPO Gene-Disease Associations
Set type: phenotype
Association: gene-phenotype associations by mapping disease genes to disease phenotypes
Measurement: association by data aggregation

Genes (46):
RAD51C TINF2 ERCC6L2 BRCA2 NHP2 FANCE HBB FANCG SLX4 TERC RAB27A LBR TBXAS1 IVD CLCN7 GATA2 SBDS FANCA FANCB TGFB1 WDR19 FANCC BRIP1 HOXA11 RTEL1
FANCL LIG4 WRAP53 FANCF RAB40AL FANCI FANCD2 ERCC4 DKC1 PSTPIP1 PALB2 SCARB2 BRAF USB1 GBA1 TERT SLC46A1 NOP10 CTC1 FANCM IGHV4-34

Gene set: bone marrow hypocellularity
A reduced number of hematopoietic cells present in the bone marrow. (Human Phenotype Ontology, HP_0005528)
Link: http://compbio.charite.de/hpoweb/showterm?id=HP:0005528
